Organism: Homo sapiens
Source: MSigDB 2026.2.Hs, GO biological process

Members (19):
CDT1, CUL4A, CUL4B, DDB1, DTL, GMNC, GMNN, KAT7, MCIDAS, MCM2, MCM3, MCM4, MCM5, MCM6, MCM7, NBN, RBX1, TICRR, WRNIP1

Gene list: GOBP_REGULATION_OF_DNA_TEMPLATED_DNA_REPLICATION_INITIATION
regulation of DNA-templated DNA replication initiation
Exact source: GO:0030174
